Organism: Drosophila melanogaster
Source: Gene Ontology annotations
Aspect: molecular function
Evidence codes: IBA biological aspect of ancestor; IEA electronic annotation; ISS sequence or structural similarity

Genes annotated directly (1):
- Gip (GIP-like): enables, IEA; IBA; ISS PMID:10561547

GO term: hydroxypyruvate isomerase activity
Catalysis of the reaction: 3-hydroxypyruvate = 2-hydroxy-3-oxopropanoate.
Identifier: GO:0008903
Parent terms: is a intramolecular oxidoreductase activity, interconverting aldoses and ketoses
